Disease: transient neonatal diabetes mellitus 2
Species: Mus musculus
Database: Alliance of Genome Resources disease annotations
Description: A transient neonatal diabetes mellitus that has material basis in heterozygous mutation in the ABCC8 gene on chromosome 11p15.
Identifier: DOID:0061174
Synonyms: TNDM2
Parent terms: is a autosomal dominant disease; is a transient neonatal diabetes mellitus
Evidence codes: IEA electronic annotation

Associated genes (1):
- Abcc8 (ATP-binding cassette, sub-family C member 8): implicated via orthology, IEA based on ABCC8 (Hsa)
